Transcription factor: THAP12 (THAP domain containing 12)
Species: Homo sapiens
Database: ChEA3 tissue library, cervix
Content: genes co-expressed with the factor in samples of this tissue

Co-expressed genes (300):
ZNF146 CARNMT1 PPP4R3A TRUB1 ZFP91 SMARCAD1 RWDD4 PLK4 FEM1B SOCS4 C10orf88 ALKBH8 ECT2 UTP15 CAMSAP2 PAPOLA NCKAP1 ZNF443 DIMT1 NUP58 NAA50 ZFP1 RBM27 NUDT21 SUZ12
URI1 NOL11 MIOS BIVM-ERCC5 PDIK1L SIX4 RAD54B LRRC58 DCLRE1A PPP1CC PDS5A SCYL2 KLHL23 ASB7 TBL1XR1 MBLAC2 OTUD6B DCAF17 GMPS PUM2 NAE1 POLE2 UHMK1 PPAT RFC3
DUS4L KPNA1 SLC35G1 MTERF3 RYK TCEA1 G3BP1 CSE1L KIF5B EXOC5 SLC25A32 CAND1 EPB41L4B CD2AP OPA1 POT1 BBS10 CEP170P1 PPM1A PRPF40A ZBTB41 XPO4 GSK3B ZNF189 FRS2
YES1 DEK SLC25A46 PRKAA1 ARPP19 TTK SMIM13 TMX2P1 ARMC1 CIP2A DDIAS NAA30 CRLS1 BLOC1S5-TXNDC5 ABITRAM PPP2R5E DESI2 PRKCI ZNF148 TWF1 FBXO45 WDR43 COG3 GTF2H3 METTL4
WDR36 CDC7 TOMM70 CBX3 ZNF92 HMGN1 PRIMPOL FAM135A UBA5 NAA35 TRAPPC6B MTX3 ZWILCH DNM1L LRRC1 IMPACT ITCH NCBP1 TMTC3 DHX15 RNF138 ZNF180 ANKRD50 UTP18 CACUL1
ARHGAP5 ABCE1 TSEN15 RINT1 GUF1 ZW10 SSX2IP CFAP97 FAR1 OLA1 CCP110 TAF2 SYNCRIP ZHX1 ISCA1 USP14 ARL5A CEP120 POLR3G MSANTD4 UBE2G1 MAP2K4 GNPDA2 SRPK1 SMAD5
C4orf46 UBA2 TPP2 ANKRD46 RLIG1 ACTL6A GLMN PSMD12 RP11-140L24.4 RMP64 TGDS ZMYM1 METAP1 ZNF354A DHX36 KIF2A STYX MFN1 SPIN1 RNF139 TOPORS ERCC6L AMD1 ATP13A3 CDK1
MAPK8 MGME1 ATL2 CDK8 ABCA11P KAT14 BNIP2 GPR180 SP3 EEF1AKMT2 NCBP2 FAM199X FZD6 VEZT INTS2 ZBTB6 AGFG1 EIF1AX RAD21 ZBTB14 MRPL3 CDC16 DSCC1 SSR3 EFR3A
DCUN1D4 SMC6 KLHL12 ZBTB33 MANEA STARD7 IPO11 MAP4K3 NUDCD1 GPAM TMEM64 USP1 ABHD10 MARCHF5 FBXO5 TIGD4 WDCP ORC5 HOOK1 SLK DEPDC1 RASA1 CGGBP1 MCMBP PHOSPHO2
CHUK SHLD2P3 WDHD1 RHOT1 PLAA STRN3 MMGT1 RTTN POLR3F DTD2 KPNA3 STK17A STK39 PPP4R1 CDV3 PMS2P10 ZNF639 FBXO28 PPP6R3 ELP1 XPO1 VGLL3 PRIM1 MAP3K7 NFYA
PAFAH1B1 SRSF1 NETO2 ASAP2 QKI UCHL5 BTBD7 HNRNPK TEX10 ATL3 HYCC1 ZMYM2 SLBP NUP54 NANP POC5 CCDC87 NEDD1 VAPB SS18 COP1 VRK2 CCNJ PAQR3 KTN1
RAB22A LIN9 AL022067.1 STRN MIS18BP1 LRRC40 UBA6 USP25 PPP4R3B RRAS2 LTN1 ENOPH1 RAB14 SENP6 SLC26A2 ARL6 CEBPZ SERTAD4 AZIN1 WAPL CTNNAL1 GOLGA5 SMC2 CHAC2 PKN2
